# PPARG (peroxisome proliferator activated receptor gamma)

Organism: Homo sapiens
Source: ChEA3 tissue library, retina
Content: genes co-expressed with the factor in samples of this tissue

Co-expressed genes (300):
SLC1A5, IL27RA, CASP4, FXYD5, PLP2, TRIM25, ISG20, CEBPB, VMP1, STK10, ESYT1, ZC3HAV1, CT62, ISG15, MICB, MICAL2, RGS19, SERPINB8, ETS1, BCAR3, ADGRE5, BTN2A3P, TRIM7, SLC25A43, THSD4,
PLEKHF1, ELK1, SNX9, ATG101, TMPRSS9, SACK1G, CLIC1, TRIM14, S100A11, RP11-686D22.7, NTAN1, SLFN12, RPS14P4, HHEX, SMURF2, PUS1, RBMS2, TMEM63A, AIFM2, ACOT9, SLC7A11, TNFRSF10A, NIBAN1, GNB1L, C17orf67,
ARHGEF28, TICAM1, CPNE2, ITPRIPL2, ETV4, TAP2, PAQR7, MID1IP1, DLC1, CTB-75G16.1, ARRDC2, PFN1, WDR4, ARHGAP27, OSMR, GART, CD109, RP11-33O4.2, MYO19, IL15RA, PGAM1P7, S100A6, PRXL2C, BATF3, AFAP1L1,
TWF2, FBLIM1, PLIN3, ZNF598, C3orf52, AC108463.2, MAVS, TARS1, SLC8B1, CYFIP1, MTHFD1L, LBX2, NDE1, COLGALT1, HOXB4, VASP, RUNX1, AREG, SIPA1, C20orf144, DENND3, TMEM200B, MTHFD1, RAB29, SQSTM1,
ARPC1B, QPCTL, MTG2, PROCR, EIF2S2, TEAD4, PDF, WASHC5, FLII, TRIM11, RANGAP1, YARS1, APOBEC3C, ABCC3, SLC23A3, NECAP2, IGF2R, AC093616.4, ABCC4, DHX37, MOB3C, KRT18, NIP7, MSANTD3, PPM1F,
SLC38A2, BCL10, SNX7, WDR55, SP140L, NSUN2, ASAP1, RAP2B, RBCK1, ITPKA, VRK2, SPR, FKBP1A, EIF5A, ACO1, PPFIBP1, HRH1, ABCF2, SMAGP, TBXA2R, BLZF2P, LAMP1, HOXB7, ULBP3, PSMG1,
MAFG, UBASH3B, TNNT1, HOXB6, HOXB2, PSORS1C1, MLKL, TEP1, IRAK1, POFUT1, APOBEC3B, GNL3L, C10orf55, CLPTM1L, TTPAL, EPHA2, ELL, URB1, MOCOS, TPD52L2, PPP1R15A, SH2D5, PCBP2P1, SLC38A7, RHEBL1,
MAP7D3, STT3A, ULBP1, FDPSP7, APOBEC3F, PRKAG2, BCL2L12, ANO6, S100A3, PPP1R18, HOXA7, MYBBP1A, SHC1, ATAD3A, UTP4, LTBP4, CC2D1B, MCTP1, BTF3P6, PXDC1, ALS2CL, HMGN1P2, IRF1, FLCN, FTSJ1,
GPRC5D, CAP1, ZDHHC7, CSRP1, P2RX5, REXO2, GCN1, CHRAC1, HOXB3, ITPR3, TSR1, IL6R, MYO1C, PLOD3, RAP1B, RRN3P3, PIP5KL1, AXIN1, TLR6, PARP14, C11orf91, TGIF1, MROH6, CD37, GRWD1,
CYP2F1, SPATA32, LGALS1, CARS1, SLC35A2, SLC25A37, CD44, RCC1, ANXA2R, ARHGEF10, SLC35F2, NFKB1, CACTIN, FLNB, LRRC8E, GCSAM, CTU2, PLCB3, ADAT3, LRRFIP1, ADISSP, RP1-47A17.1, EPHB4, AP1M2, TRIM38,
KLHDC4, NIBAN2, AK2, CCDC86, PRR11, CHST7, TRIP10, SH3KBP1, RPL12P14, VPS4B, MSN, ESYT2, PCYT1A, DDX31, S100A13, ITGB1P1, CAPZA1, ASL, IFRD2, RP11-428P16.2, NOP2, CARD10, ARHGAP31, STK4, RPS6KA1,
NABP1, SUCLG2, FP325331.1, RP11-1021N1.1, SLC50A1, ANXA4, BOP1, LAMB3, UPP1, AC133644.3, VDR, NFKB2, AC068491.3, MEAK7, KDELR3, ADORA2B, PPAN, MRPS15, SLC39A1, ZNF217, PNP, BARHL1, ITPA, IL4R, EIF3I
